GO term: positive regulation of L-proline catabolic process
Species: Candida tropicalis MYA-3404
Database: Gene Ontology annotations
Description: Any process that activates or increases the frequency, rate or extent of L-proline catabolic process.
Identifier: GO:2001158
Synonyms: positive regulation of proline breakdown to glutamate; positive regulation of proline degradation to glutamate
Parent terms: is a positive regulation of catabolic process; is a positive regulation of amino acid metabolic process; is a positive regulation of small molecule metabolic process; is a regulation of L-proline catabolic process
Regulates: positively regulates L-proline catabolic process
Aspect: biological process
Evidence codes: IEA electronic annotation

Genes annotated directly (1):
- PUT3 (Put3p): acts upstream of or within, IEA
